# Wrist arthritis

Organism: Homo sapiens
Source: Human Phenotype Ontology gene annotations

Inflammation of the wrist joint.

Genes with this phenotype in their diseases (1):
- MAN2B2 (mannosidase alpha class 2B member 2): Congenital disorder of glycosylation, type 1EE (OMIM:621140, 1/1)

Identifier: HP:6001197
Parent terms: is a Arthritis
